Organism: Homo sapiens
Source: Probes & Drugs

Targets (5):
- ALDH1A1 (aldehyde dehydrogenase 1 family member A1): biochemical pActivity 4.42
- GRM5 (glutamate metabotropic receptor 5): partial agonist; biochemical pActivity 5.7
- FFP: biochemical pActivity 4.4
- GRM1 (glutamate metabotropic receptor 1): agonist; biochemical pActivity 5.18
- RECQL (RecQ like helicase): biochemical pActivity 4.4

Compound: (RS)-3,5-DHPG
